telomeric D-loop binding
Bos taurus, Gene Ontology annotations

Binding to a telomeric D-loop. A telomeric D-loop is a three-stranded DNA displacement loop that forms at the site where the telomeric 3' single-stranded DNA overhang (formed of the repeat sequence TTAGGG in mammals) is tucked back inside the double-stranded component of telomeric DNA molecule, thus forming a t-loop or telomeric-loop and protecting the chromosome terminus.

Identifier: GO:0061821
Synonyms: telomeric Displacement-loop binding
Parent terms: is a D-loop DNA binding
Aspect: molecular function
Evidence codes: IEA electronic annotation

Genes annotated directly: enables, IEA (4):
- POT1 (protection of telomeres 1)
- BLM (BLM RecQ like helicase)
- RECQL4 (RecQ like helicase 4)
- WRN (WRN RecQ like helicase)
